Organism: Gallus gallus
Source: Gene Ontology annotations
Aspect: biological process
Evidence codes: IEA electronic annotation

Genes annotated directly (1):
- NME3 (NME/NM23 nucleoside diphosphate kinase 3): involved in, IEA

GO term: mitochondrial outer membrane fusion
The membrane organization process that joins two mitochondrial outer membranes to form a single membrane.
Identifier: GO:1990626
Synonyms: mitochondrion outer membrane fusion
Parent terms: is a outer mitochondrial membrane organization; part of mitochondrial fusion
